postsynaptic specialization organization
Mus musculus, Gene Ontology annotations

A process that results in the assembly, arrangement of constituent parts, or disassembly of a postsynaptic specialization, a structure that lies adjacent to the cytoplasmic face of the postsynaptic membrane.

Identifier: GO:0099084
Synonyms: post synaptic specialization organization; post-synaptic specialization organization; postsynaptic specialization organisation
Parent terms: is a organelle organization; part of postsynapse organization
Child terms with annotated genes: postsynaptic density organization (46); postsynaptic specialization assembly (20)
Aspect: biological process
Evidence codes: IBA biological aspect of ancestor; IDA direct assay; IEA electronic annotation; IEP expression pattern; IMP mutant phenotype; ISO sequence orthology

Genes annotated directly (4):
- Afdn (afadin, adherens junction formation factor): involved in, ISO
- Cnksr2 (connector enhancer of kinase suppressor of Ras 2): involved in, IDA (occurs in glutamatergic synapse; occurs in hippocampal formation) PMID:36803960; IMP (occurs in glutamatergic synapse; occurs in hippocampal formation) PMID:36803960; IBA; ISO; 1 more
- Insyn1 (inhibitory synaptic factor 1): involved in, IDA PMID:31829939; IMP PMID:31829939
- Myo9a (myosin IXa): involved in, IDA (occurs in Schaffer collateral - CA1 synapse) PMID:26834556; IEP (occurs in Schaffer collateral - CA1 synapse) PMID:26834556; IMP (occurs in Schaffer collateral - CA1 synapse) PMID:26834556

Further genes annotated to more specific terms (51):
Adgrl3, Arf6, C1ql2, C1ql3, Cadm1, Cit, Cntnap1, Cntnap2, Crk, Crkl, Csmd2, Ctnnd2, Dgkz, Dlg1, Dlg2, Dlg3, Dlg4, Dlgap1, Dock7, Git1, Hspa8, Itgb1, Itgb3, Lrrc4, Magi2,
Mpp2, Nlgn1, Nlgn2, Nlgn3, Nptx1, Nrxn1, Nrxn2, Nrxn3, Ntng2, Ntrk3, Ophn1, Ppfia2, Prickle1, Prickle2, Psd, Pten, Rapsn, Reln, Shank1, Shank2, Shank3, Slitrk3, Syngap1, Tanc2, Tmem108,
Zdhhc12
